Transcription factor: GATA2 (GATA binding protein 2)
Organism: Homo sapiens
Source: TFLink, small- and large-scale evidence (part 2 of 5)

Targets, continued:
CTH, CTHRC1, CTIF, CTNNA1, CTNNA2, CTNNA3, CTNNAL1, CTNNB1, CTNNBIP1, CTNNBL1, CTNND1, CTNND2, CTNS, CTPS1, CTPS2, CTR9, CTRC, CTSA, CTSB, CTSC, CTSD, CTSE, CTSF, CTSG, CTSH,
CTSK, CTSL, CTSO, CTSS, CTSV, CTSW, CTSZ, CTTN, CTTNBP2, CTTNBP2NL, CTU1, CTU2, CTXN1, CTXN2, CTXN3, CTXND1, CUBN, CUEDC1, CUEDC2, CUL1, CUL2, CUL3, CUL4A, CUL4B, CUL5,
CUL7, CUL9, CUTA, CUTC, CUX1, CUX2, CUZD1, CWC15, CWC22, CWC25, CWC27, CWF19L1, CWF19L2, CWH43, CX3CR1, CXADR, CXCL1, CXCL11, CXCL12, CXCL13, CXCL16, CXCL17, CXCL2, CXCL3, CXCL5,
CXCL6, CXCL8, CXCL9, CXCR2, CXCR3, CXCR4, CXCR5, CXCR6, CXorf38, CXorf58, CXXC1, CXXC4, CXXC5, CYB561, CYB561A3, CYB561D1, CYB561D2, CYB5A, CYB5B, CYB5D1, CYB5D2, CYB5R1, CYB5R2, CYB5R3, CYB5R4,
CYB5R5, CYBA, CYBB, CYBC1, CYBRD1, CYC1, CYCS, CYFIP1, CYFIP2, CYGB, CYLD, CYP11A1, CYP17A1, CYP19A1, CYP1A1, CYP1A2, CYP1B1, CYP20A1, CYP24A1, CYP26A1, CYP26B1, CYP26C1, CYP27A1, CYP27B1, CYP27C1,
CYP2B6, CYP2C18, CYP2D6, CYP2D7, CYP2E1, CYP2F1, CYP2J2, CYP2R1, CYP2S1, CYP2U1, CYP2W1, CYP39A1, CYP3A4, CYP3A43, CYP3A5, CYP3A7, CYP46A1, CYP4A11, CYP4A22, CYP4B1, CYP4F11, CYP4F12, CYP4F2, CYP4F22, CYP4F3,
CYP4F8, CYP4V2, CYP4Z1, CYP51A1, CYP7A1, CYP7B1, CYREN, CYRIA, CYRIB, CYS1, CYSLTR2, CYSRT1, CYSTM1, CYTH1, CYTH2, CYTH3, CYTH4, CYTIP, CYTL1, CYYR1, CZIB, D2HGDH, DAAM1, DAB1, DAB2,
DAB2IP, DACH1, DACH2, DACT1, DACT2, DACT3, DAD1, DAG1, DAGLA, DAGLB, DALRD3, DAND5, DAO, DAOA, DAP, DAP3, DAPK1, DAPK2, DAPK3, DAPL1, DAPP1, DARS1, DARS2, DAW1, DAXX,
DAZAP1, DAZAP2, DAZL, DBF4, DBF4B, DBH, DBI, DBN1, DBNDD1, DBNDD2, DBNL, DBP, DBR1, DBT, DBX1, DCAF1, DCAF10, DCAF11, DCAF12, DCAF13, DCAF15, DCAF16, DCAF17, DCAF4, DCAF4L2,
DCAF5, DCAF6, DCAF7, DCAF8, DCAF8L1, DCAF8L2, DCAKD, DCBLD1, DCBLD2, DCC, DCD, DCDC2, DCDC2B, DCDC2C, DCHS1, DCHS2, DCK, DCLK1, DCLK2, DCLK3, DCLRE1A, DCLRE1B, DCLRE1C, DCN, DCP1A,
DCP1B, DCP2, DCPH1, DCPS, DCST2, DCSTAMP, DCT, DCTD, DCTN1, DCTN2, DCTN3, DCTN4, DCTN5, DCTN6, DCTPP1, DCUN1D1, DCUN1D2, DCUN1D3, DCUN1D4, DCUN1D5, DCXR, DDA1, DDAH1, DDAH2, DDB1,
DDB2, DDC, DDHD1, DDHD2, DDI2, DDIAS, DDIT3, DDIT4, DDIT4L, DDN, DDO, DDOST, DDR1, DDR2, DDRGK1, DDT, DDX1, DDX10, DDX11, DDX17, DDX18, DDX19A, DDX19B, DDX20, DDX21,
DDX23, DDX24, DDX25, DDX27, DDX28, DDX31, DDX39A, DDX39B, DDX3X, DDX3Y, DDX4, DDX41, DDX42, DDX43, DDX46, DDX47, DDX49, DDX5, DDX50, DDX51, DDX52, DDX53, DDX54, DDX55, DDX56,
DDX59, DDX6, DDX60, DDX60L, DEAF1, DECR1, DECR2, DEDD, DEDD2, DEF6, DEF8, DEFA4, DEFA5, DEFA6, DEFB1, DEFB108B, DEFB113, DEFB121, DEFB124, DEFB127, DEFB129, DEFB131B, DEFB132, DEFB133, DEFB134,
DEFB136, DEGS1, DEGS2, DEK, DELE1, DELEC1, DEMA1, DENND10, DENND11, DENND1A, DENND1B, DENND1C, DENND2A, DENND2B, DENND2C, DENND2D, DENND3, DENND4A, DENND4B, DENND4C, DENND5A, DENND5B, DENND6A, DENND6B, DENR,
DEPDC1, DEPDC1B, DEPDC4, DEPDC5, DEPDC7, DEPP1, DEPTOR, DERA, DERL1, DERL2, DERL3, DERPC, DES, DESI1, DESI2, DET1, DEUP1, DEXI, DFFA, DFFB, DGAT1, DGAT2, DGAT2L6, DGCR2, DGCR6L,
DGCR8, DGKA, DGKB, DGKD, DGKE, DGKG, DGKH, DGKI, DGKQ, DGKZ, DGLUCY, DGUOK, DHCR24, DHCR7, DHDDS, DHDH, DHFR, DHFR2, DHH, DHODH, DHPS, DHRS1, DHRS11, DHRS12, DHRS13,
DHRS2, DHRS3, DHRS4, DHRS4L2, DHRS7, DHRS7B, DHRS9, DHRSX, DHTKD1, DHX15, DHX16, DHX29, DHX30, DHX32, DHX33, DHX34, DHX35, DHX36, DHX37, DHX38, DHX40, DHX57, DHX58, DHX8, DHX9,
DIABLO, DIAPH1, DIAPH2, DIAPH3, DICER1, DIDO1, DIMT1, DIO1, DIO2, DIP2A, DIP2B, DIP2C, DIP2C-AS1, DIPK1A, DIPK1B, DIPK1C, DIPK2A, DIPK2B, DIRAS1, DIRAS2, DIRAS3, DIS3, DIS3L, DIS3L2, DISC1,
DISP1, DISP2, DISP3, DIXDC1, DKC1, DKFZp434P228, DKK1, DKK2, DKK3, DKK4, DKKL1, DLAT, DLC1, DLD, DLEC1, DLEU1, DLEU7, DLG1, DLG2, DLG3, DLG4, DLG5, DLGAP1, DLGAP2, DLGAP3,
DLGAP4, DLGAP5, DLK1, DLK2, DLL1, DLL3, DLL4, DLST, DLX1, DLX2, DLX3, DLX4, DLX5, DLX6, DMAC2, DMAC2L, DMAP1, DMBT1, DMBX1, DMC1, DMD, DMGDH, DMKN, DMP1, DMPK,
DMRT1, DMRT2, DMRTA1, DMRTA2, DMRTB1, DMRTC2, DMTF1, DMTN, DMWD, DMXL1, DMXL2, DNA2, DNAAF1, DNAAF10, DNAAF11, DNAAF19, DNAAF2, DNAAF3, DNAAF4, DNAAF5, DNAAF6, DNAAF8, DNAAF9, DNAH1, DNAH10,
DNAH10OS, DNAH11, DNAH12, DNAH14, DNAH17, DNAH2, DNAH3, DNAH5, DNAH6, DNAH7, DNAH8, DNAH9, DNAI1, DNAI2, DNAI3, DNAI4, DNAI7, DNAJA1, DNAJA2, DNAJA3, DNAJA4, DNAJB1, DNAJB11, DNAJB12, DNAJB13,
DNAJB14, DNAJB2, DNAJB4, DNAJB5, DNAJB6, DNAJB8, DNAJB9, DNAJC1, DNAJC10, DNAJC11, DNAJC12, DNAJC13, DNAJC14, DNAJC15, DNAJC16, DNAJC17, DNAJC18, DNAJC19, DNAJC2, DNAJC21, DNAJC22, DNAJC24, DNAJC25, DNAJC25-GNG10, DNAJC27,
DNAJC28, DNAJC3, DNAJC30, DNAJC4, DNAJC5, DNAJC5B, DNAJC5G, DNAJC6, DNAJC7, DNAJC8, DNAJC9, DNAL1, DNAL4, DNALI1, DNASE1, DNASE1L1, DNASE1L2, DNASE1L3, DNASE2, DNASE2B, DND1, DNER, DNHD1, DNLZ, DNM1,
DNM1L, DNM2, DNM3, DNMBP, DNMT1, DNMT3A, DNMT3B, DNMT3L, DNPEP, DNPH1, DNTT, DNTTIP1, DNTTIP2, DOC2A, DOCK1, DOCK10, DOCK11, DOCK2, DOCK3, DOCK4, DOCK5, DOCK6, DOCK7, DOCK8, DOCK8-AS1,
DOCK9, DOHH, DOK1, DOK2, DOK3, DOK4, DOK5, DOK6, DOK7, DOLK, DOLPP1, DONSON, DOP1A, DOP1B, DORIP1, DOT1L, DPAGT1, DPCD, DPEP1, DPEP2, DPEP2NB, DPEP3, DPF1, DPF2, DPF3,
DPH1, DPH2, DPH3, DPH5, DPH6, DPH7, DPM1, DPM2, DPM3, DPP10, DPP3, DPP4, DPP6, DPP7, DPP8, DPP9, DPPA2, DPT, DPY19L1, DPY19L2, DPY19L3, DPY19L4, DPY30, DPYD, DPYS,
DPYSL2, DPYSL3, DPYSL4, DPYSL5, DQX1, DR1, DRAM1, DRAM2, DRAP1, DRAXIN, DRC1, DRC10, DRC11, DRC11L, DRC12, DRC2, DRC3, DRC4, DRC5, DRC7, DRC8, DRC9, DRD1, DRD2, DRD3,
DRD4, DRD5, DRG1, DRG2, DRGX, DROSHA, DRP2, DSC1, DSC2, DSC3, DSCAM, DSCAML1, DSCC1, DSCR4, DSCR8, DSE, DSEL, DSG1, DSG2, DSN1, DSP, DSPP, DST, DSTN, DSTYK,
DTD1, DTD2, DTHD1, DTL, DTNA, DTNB, DTNBP1, DTWD1, DTWD2, DTX1, DTX3, DTX3L, DTX4, DTYMK, DUOX1, DUOXA1, DUS1L, DUS2, DUS3L, DUS4L, DUSP1, DUSP10, DUSP11, DUSP12, DUSP13B,
DUSP14, DUSP15, DUSP16, DUSP18, DUSP19, DUSP2, DUSP21, DUSP22, DUSP23, DUSP26, DUSP28, DUSP3, DUSP4, DUSP5, DUSP6, DUSP7, DUSP8, DUSP9, DUT, DUXB, DVL1, DVL2, DVL3, DXO, DYDC1,
DYDC2, DYM, DYNC1H1, DYNC1I1, DYNC1I2, DYNC1LI1, DYNC1LI2, DYNC2H1, DYNC2I1, DYNC2I2, DYNC2LI1, DYNLL1, DYNLL2, DYNLRB1, DYNLRB2, DYNLT1, DYNLT2, DYNLT2B, DYNLT3, DYNLT4, DYNLT5, DYRK1A, DYRK1B, DYRK2, DYRK3,
DYRK4, DYSF, DZANK1, DZIP1, DZIP1L, DZIP3, E2F1, E2F2, E2F3, E2F4, E2F5, E2F6, E2F7, E2F8, E4F1, EAF1, EAF2, EAPP, EARS2, EBAG9, EBF1, EBF2, EBF3, EBF4, EBI3,
EBLN1, EBLN2, EBNA1BP2, EBP, EBPL, ECD, ECE1, ECE2, ECEL1, ECH1, ECHDC1, ECHDC2, ECHDC3, ECHS1, ECI1, ECI2, ECM1, ECM2, ECPAS, ECRG4, ECSIT, ECT2, ECT2L, EDA, EDA2R,
EDAR, EDARADD, EDC3, EDC4, EDDM13, EDDM3A, EDEM1, EDEM2, EDEM3, EDF1, EDIL3, EDN1, EDN2, EDN3, EDNRA, EDNRB, EDRF1, EEA1, EED, EEF1A1, EEF1A2, EEF1AKMT1, EEF1AKMT2, EEF1AKMT3, EEF1AKMT4,
EEF1AKMT4-ECE2, EEF1B2, EEF1D, EEF1E1, EEF1E1-BLOC1S5, EEF1G, EEF2, EEF2K, EEF2KMT, EEFSEC, EEIG1, EEIG2, EEPD1, EFCAB10, EFCAB11, EFCAB12, EFCAB13, EFCAB14, EFCAB5, EFCAB6, EFCAB7, EFCAB8, EFCAB9, EFCC1, EFEMP1,
EFEMP2, EFHB, EFHC1, EFHC2, EFHD1, EFHD2, EFL1, EFNA1, EFNA3, EFNA4, EFNA5, EFNB1, EFNB2, EFNB3, EFR3A, EFR3B, EFS, EFTUD2, EGF, EGFL6, EGFL7, EGFL8, EGFLAM, EGFR, EGLN1,
EGLN2, EGLN3, EGR1, EGR2, EGR3, EGR4, EHBP1, EHBP1L1, EHD1, EHD2, EHD3, EHD4, EHF, EHHADH, EHMT1, EHMT2, EI24, EID1, EID2, EID2B, EID3, EIF1, EIF1AD, EIF1AX, EIF1AY,
EIF1B, EIF2A, EIF2AK1, EIF2AK2, EIF2AK3, EIF2AK4, EIF2B1, EIF2B2, EIF2B3, EIF2B4, EIF2B5, EIF2D, EIF2S1, EIF2S2, EIF2S3, EIF2S3B, EIF3A, EIF3B, EIF3D, EIF3E, EIF3F, EIF3G, EIF3H, EIF3I, EIF3J,
EIF3K, EIF3L, EIF3M, EIF4A1, EIF4A2, EIF4A3, EIF4B, EIF4E, EIF4E1B, EIF4E2, EIF4E3, EIF4EBP1, EIF4EBP2, EIF4EBP3, EIF4ENIF1, EIF4G1, EIF4G2, EIF4G3, EIF4H, EIF5, EIF5A, EIF5A2, EIF5AL1, EIF5B, EIF6,
EIPR1, ELAC1, ELAC2, ELANE, ELAPOR1, ELAPOR2, ELAVL1, ELAVL2, ELAVL3, ELAVL4, ELF1, ELF2, ELF3, ELF4, ELF5, ELFN1, ELFN2, ELK1, ELK3, ELK4, ELL, ELL2, ELL3, ELMO1, ELMO2,
ELMO3, ELMOD1, ELMOD2, ELMOD3, ELN, ELOA, ELOA2, ELOB, ELOC, ELOF1, ELOVL1, ELOVL2, ELOVL3, ELOVL4, ELOVL5, ELOVL6, ELOVL7, ELP1, ELP2, ELP3, ELP4, ELP5, ELP6, ELSPBP1, EMB,
EMC1, EMC10, EMC2, EMC3, EMC4, EMC6, EMC7, EMC8, EMC9, EMCN, EMD, EME1, EME2, EMG1, EMID1, EMILIN1, EMILIN2, EMILIN3, EML1, EML2, EML3, EML4, EML5, EML6, EMP1,
EMP2, EMP3, EMSY, EMX1, EMX2, EN1, EN2, ENAH, ENAM, ENC1, ENDOD1, ENDOG, ENDOU, ENDOV, ENG, ENGASE, ENHO, ENKD1, ENKUR, ENO1, ENO2, ENO3, ENO4, ENOPH1, ENOSF1,
ENOX1, ENOX2, ENPEP, ENPP1, ENPP2, ENPP3, ENPP4, ENPP5, ENPP6, ENSA, ENTHD1, ENTPD1, ENTPD2, ENTPD3, ENTPD4, ENTPD5, ENTPD6, ENTPD7, ENTPD8, ENTR1, ENTREP1, ENTREP2, ENTREP3, ENY2, EOGT,
EOLA1, EOMES, EP300, EP400, EP400P1, EPAS1, EPB41, EPB41L1, EPB41L2, EPB41L3, EPB41L4A, EPB41L4B, EPB41L5, EPB42, EPC1, EPC2, EPCAM, EPCIP, EPDR1, EPG5, EPGN, EPHA1, EPHA10, EPHA2, EPHA3,
EPHA4, EPHA5, EPHA6, EPHA7, EPHA8, EPHB1, EPHB2, EPHB3, EPHB4, EPHB6, EPHX1, EPHX2, EPHX4, EPM2A, EPM2AIP1, EPN1, EPN2, EPN3, EPO, EPOP, EPOR, EPPK1, EPRS1, EPS15, EPS15L1,
EPS8, EPS8L1, EPS8L2, EPS8L3, EPSTI1, EPX, EQTN, ERAL1, ERAP1, ERAP2, ERBB2, ERBB3, ERBB4, ERBIN, ERC1, ERC2, ERCC1, ERCC2, ERCC3, ERCC4, ERCC5, ERCC6, ERCC6L, ERCC6L2, ERCC8,
EREG, ERF, ERFE, ERFL, ERG, ERG28, ERGIC1, ERGIC2, ERGIC3, ERH, ERI1, ERI2, ERI3, ERICH1, ERICH3, ERICH5, ERICH6, ERICH6B, ERLEC1, ERLIN1, ERLIN2, ERLN, ERMAP, ERMARD, ERMN,
ERMP1, ERN1, ERN2, ERO1A, ERO1B, ERP27, ERP29, ERP44, ERRFI1, ERV3-1, ERVFRD-1, ERVH48-1, ERVK3-1, ERVMER34-1, ERVV-2, ERVW-1, ESAM, ESCO1, ESCO2, ESD, ESF1, ESM1, ESPL1, ESPN, ESPNL,
ESR1, ESR2, ESRP1, ESRP2, ESRRA, ESRRB, ESRRG, ESS2, ESX1, ESYT1, ESYT2, ESYT3, ETAA1, ETF1, ETFA, ETFB, ETFBKMT, ETFDH, ETFRF1, ETHE1, ETNK1, ETNK2, ETNPPL, ETS1, ETS2,
ETV1, ETV2, ETV3, ETV3L, ETV4, ETV5, ETV6, ETV7, EVA1A, EVA1B, EVA1C, EVC, EVC2, EVI2A, EVI2B, EVI5, EVI5L, EVL, EVPL, EVPLL, EVX2, EWSR1, EXD1, EXD2, EXD3,
EXO1, EXO5, EXOC1, EXOC1L, EXOC2, EXOC3, EXOC3L1, EXOC3L2, EXOC3L4, EXOC4, EXOC5, EXOC6, EXOC6B, EXOC7, EXOC8, EXOG, EXOSC1, EXOSC10, EXOSC2, EXOSC3, EXOSC4, EXOSC5, EXOSC6, EXOSC7, EXOSC8,
EXOSC9, EXPH5, EXT1, EXT2, EXTL1, EXTL2, EXTL3, EYA1, EYA2, EYA3, EYA4, EYS, EZH1, EZH2, EZR, F10, F11, F11R, F12, F13A1, F13B, F2, F2R, F2RL1, F2RL2,
F2RL3, F3, F5, F7, F8, F8A1, FA2H, FAABTP, FAAH, FAAH2, FAAP100, FAAP20, FAAP24, FABP1, FABP12, FABP2, FABP3, FABP4, FABP5, FABP6, FADD, FADS1, FADS2, FADS3, FADS6,
FAF1, FAF2, FAH, FAHD1, FAHD2A, FAIM, FAIM2, FAM107A, FAM107B, FAM110A, FAM110B, FAM110D, FAM111A, FAM111B, FAM114A1, FAM114A2, FAM117A, FAM117B, FAM120A, FAM120A2P, FAM120AOS, FAM120B, FAM120C, FAM124A, FAM124B,
FAM131A, FAM131B, FAM131C, FAM133B, FAM135A, FAM135B, FAM13A, FAM13B, FAM13C, FAM149A, FAM149B1, FAM151A, FAM151B, FAM156A, FAM161A, FAM161B, FAM162A, FAM162B, FAM163A, FAM163B, FAM167A, FAM167B, FAM168A, FAM168B, FAM169A,
FAM170A, FAM171A1, FAM171A2, FAM171B, FAM174A, FAM174B, FAM174C, FAM177A1, FAM177B, FAM178B, FAM180A, FAM180B, FAM181B, FAM182B, FAM184A, FAM184B, FAM185A, FAM186A, FAM186B, FAM187A, FAM187B, FAM193A, FAM193B, FAM194C, FAM199X,
FAM204A, FAM209A, FAM20A, FAM20B, FAM20C, FAM216A, FAM216B, FAM217A, FAM217B, FAM218A, FAM219A, FAM219B, FAM220A, FAM221A, FAM221B, FAM222A, FAM222B, FAM227A, FAM227B, FAM228A, FAM228B, FAM229A, FAM229B, FAM234A, FAM234B,
FAM237A, FAM237B, FAM240A, FAM240C, FAM241A, FAM241B, FAM24B, FAM25A, FAM25C, FAM25G, FAM32A, FAM3A, FAM3B, FAM3C, FAM3D, FAM43A, FAM43B, FAM47E, FAM50A, FAM50B, FAM53A, FAM53B, FAM53C, FAM76A, FAM76B,
FAM78A, FAM78B, FAM81A, FAM81B, FAM86B1, FAM86C1P, FAM89A, FAM89B, FAM8A1, FAM90A1, FAM91A1, FAM9B, FAM9C, FAN1, FANCA, FANCB, FANCC, FANCD2, FANCE, FANCG, FANCI, FANCL, FANCM, FANK1, FAP,
FAR1, FAR2, FARP1, FARP2, FARS2, FARSA, FARSB, FAS, FASLG, FASN, FASTK, FASTKD1, FASTKD2, FASTKD3, FASTKD4, FASTKD5, FAT1, FAT2, FAT3, FAT4, FATE1, FAU, FAXC, FAXDC2, FBF1,
FBH1, FBL, FBLIM1, FBLL1, FBLN1, FBLN2, FBLN5, FBLN7, FBN1, FBN2, FBN3, FBP1, FBRS, FBRSL1, FBXL12, FBXL13, FBXL14, FBXL15, FBXL16, FBXL17, FBXL18, FBXL19, FBXL2, FBXL20, FBXL22,
FBXL3, FBXL4, FBXL5, FBXL6, FBXL7, FBXL8, FBXL9P, FBXO10, FBXO11, FBXO15, FBXO16, FBXO17, FBXO2, FBXO21, FBXO22, FBXO24, FBXO25, FBXO27, FBXO28, FBXO3, FBXO30, FBXO31, FBXO32, FBXO33, FBXO34,
FBXO36, FBXO38, FBXO39, FBXO4, FBXO41, FBXO42, FBXO43, FBXO44, FBXO45, FBXO46, FBXO47, FBXO48, FBXO5, FBXO6, FBXO7, FBXO8, FBXO9, FBXW10B, FBXW11, FBXW12, FBXW2, FBXW4, FBXW5, FBXW7, FBXW8,
FBXW9, FCAMR, FCAR, FCER1A, FCER1G, FCER2, FCF1, FCGR1A, FCGR1BP, FCGR2A, FCGR3A, FCGR3B, FCGRT, FCHO1, FCHO2, FCHSD1, FCHSD2, FCMR, FCN3, FCRL1, FCRL3, FCRL4, FCRL5, FCRL6, FCRLA,
FCRLB, FCSK, FDFT1, FDPS, FDX1, FDX2, FDXACB1, FDXR, FECH, FEM1A, FEM1B, FEM1C, FEN1, FER, FER1L6, FERD3L, FERMT1, FERMT2, FERMT3, FERRY3, FES, FETUB, FEV, FEZ1, FEZ2,
FEZF1, FEZF2, FFAR1, FFAR2, FFAR3, FFAR4, FGA, FGB, FGD2, FGD3, FGD4, FGD5, FGD6, FGF1, FGF11, FGF12, FGF13, FGF14, FGF16, FGF18, FGF19, FGF2, FGF20, FGF21, FGF22,
FGF23, FGF3, FGF5, FGF7, FGF8, FGF9, FGFBP2, FGFBP3, FGFR1, FGFR1OP2, FGFR2, FGFR3, FGFR4, FGFRL1, FGG, FGGY, FGL1, FGL2, FGR, FH, FHAD1, FHDC1, FHIP1A, FHIP1B, FHIP2A,
FHIP2B, FHIT, FHL1, FHL2, FHL3, FHL5, FHOD1, FHOD3, FIBCD1, FIBIN, FIBP, FICD, FIG4, FIGLA, FIGN, FIGNL1, FIGNL2, FILIP1, FILIP1L, FIMP1, FIP1L1, FIRRM, FIS1, FITM1, FITM2,
FIZ1, FJX1, FKBP10, FKBP11, FKBP14, FKBP15, FKBP1A, FKBP1B, FKBP1C, FKBP2, FKBP3, FKBP4, FKBP5, FKBP7, FKBP8, FKBP9, FKBPL, FKRP, FKSG49, FKSG59, FKTN, FLACC1, FLAD1, FLCN, FLG,
FLG2, FLI1, FLII, FLNA, FLNB, FLNC, FLOT1, FLOT2, FLRT2, FLRT3, FLT1, FLT3, FLT3LG, FLT4, FLVCR1, FLVCR2, FLYWCH1, FLYWCH2, FMC1, FMN1, FMN2, FMNL1, FMNL2, FMNL3, FMO2,
FMO4, FMO5, FMOD, FMR1, FN1, FN3K, FN3KRP, FNBP1, FNBP1L, FNBP4, FNDC1, FNDC11, FNDC3A, FNDC3B, FNDC4, FNDC5, FNDC8, FNDC9, FNIP1, FNIP2, FNTA, FNTB, FOCAD, FOLH1, FOLR1,
FOLR2, FOLR3, FOS, FOSB, FOSL1, FOSL2, FOXA1, FOXA2, FOXA3, FOXB1, FOXB2, FOXC1, FOXD1, FOXD2, FOXD3, FOXE1, FOXE3, FOXF1, FOXG1, FOXH1, FOXI1, FOXJ1, FOXJ2, FOXJ3, FOXK1,
FOXK2, FOXL1, FOXL2NB, FOXM1, FOXN1, FOXN2, FOXN3, FOXN4, FOXO1, FOXO3, FOXO4, FOXO6, FOXP1, FOXP2, FOXP3, FOXP4, FOXQ1, FOXR1, FOXRED1, FOXRED2, FOXS1, FPGS, FPGT, FPR1, FPR2,
FPR3, FRA10AC1, FRAS1, FRAT1, FRAT2, FREM1, FREM2, FREM3, FREY1, FRG1, FRK, FRMD1, FRMD3, FRMD4A, FRMD4B, FRMD5, FRMD6, FRMD8, FRMPD1, FRMPD2, FRMPD4, FRRS1, FRRS1L, FRS2, FRS3,
FRY, FRYL, FRZB, FSAF1, FSBP, FSCB, FSCN1, FSCN2, FSCN3, FSD1, FSD1L, FSD2, FSHB, FSHR, FSIP1, FSIP2, FST, FSTL1, FSTL3, FSTL4, FSTL5, FTCD, FTCDNL1, FTH1, FTL,
FTMT, FTO, FTSJ1, FTSJ3, FUBP1, FUBP3, FUCA1, FUCA2, FUNDC1, FUNDC2, FUOM, FURIN, FUS, FUT1, FUT2, FUT3, FUT4, FUT5, FUT6, FUT7, FUT8, FUT9, FUZ, FXN, FXR1,
FXR2, FXYD1, FXYD2, FXYD3, FXYD4, FXYD5, FXYD6, FXYD7, FYB1, FYB2, FYCO1, FYN, FYRD1, FYTTD1, FZD1, FZD2, FZD3, FZD4, FZD5, FZD6, FZD7, FZD8, FZD9, FZR1, G0S2,
G2E3, G3BP1, G3BP2, G6PC1, G6PC2, G6PC3, G6PD, GAA, GAB1, GAB2, GAB3, GABARAP, GABARAPL1, GABARAPL2, GABBR1, GABBR2, GABPA, GABPB1, GABPB2, GABRA1, GABRA2, GABRA3, GABRA4, GABRA6, GABRB1,
GABRB2, GABRB3, GABRE, GABRG1, GABRG2, GABRG3, GABRQ, GABRR1, GABRR2, GAD1, GAD2, GADD45A, GADD45B, GADD45G, GADD45GIP1, GADL1, GAGE10, GAK, GAL, GAL3ST1, GAL3ST2, GAL3ST3, GAL3ST4, GALC, GALE,
GALK1, GALK2, GALM, GALNS, GALNT1, GALNT10, GALNT11, GALNT12, GALNT13, GALNT14, GALNT15, GALNT16, GALNT17, GALNT18, GALNT2, GALNT3, GALNT4, GALNT5, GALNT6, GALNT7, GALNT8, GALNT9, GALNTL5, GALNTL6, GALP,
GALR1, GALR2, GALT, GAMT, GAN, GANAB, GANC, GAP43, GAPDH, GAPT, GAPVD1, GAR1, GAREM1, GAREM2, GARIN1A, GARIN1B, GARIN2, GARIN4, GARIN5A, GARIN6, GARNL3, GARRE1, GARS1, GART, GAS1,
GAS2, GAS2L1, GAS2L2, GAS2L3, GAS6, GAS7, GASK1A, GASK1B, GAST, GATA1, GATA2, GATA3, GATA4, GATA5, GATA6, GATAD1, GATAD2A, GATAD2B, GATB, GATC, GATD1, GATD3B, GATM, GBA1, GBA2,
GBE1, GBF1, GBGT1, GBP1, GBP2, GBP3, GBP4, GBP5, GBX1, GBX2, GC, GCA, GCAT, GCC1, GCC2, GCDH, GCFC2, GCG, GCGR, GCH1, GCHFR, GCK, GCKR, GCLC, GCLM,
GCM1, GCM2, GCN1, GCNA, GCNT1, GCNT2, GCNT3, GCNT4, GCNT7, GCSAM, GCSAML, GCSH, GDA, GDAP1, GDAP1L1, GDAP2, GDE1, GDF1, GDF10, GDF11, GDF15, GDF2, GDF3, GDF5, GDF5-AS1,
GDF6, GDF7, GDF9, GDI1, GDI2, GDNF, GDPD1, GDPD3, GDPD4, GDPD5, GDPGP1, GEM, GEMIN2, GEMIN4, GEMIN5, GEMIN6, GEMIN7, GEMIN8, GEN1, GET1, GET3, GET4, GFAP, GFER, GFI1,
GFI1B, GFM1, GFM2, GFOD1, GFOD2, GFPT1, GFPT2, GFRA1, GFRA2, GFRA3, GFUS, GFY, GGA1, GGA2, GGA3, GGACT, GGCT, GGCX, GGH, GGN, GGNBP2, GGPS1, GGT1, GGT5, GGT6,
GGT7, GH1, GH2, GHDC, GHITM, GHR, GHRH, GHRHR, GHRL, GHSR, GID4, GID8, GIGYF1, GIGYF2, GIMAP1, GIMAP1-GIMAP5, GIMAP2, GIMAP4, GIMAP5, GIMAP6, GIMAP7, GIMAP8, GIMD1, GIN1, GINM1,
GINS1, GINS2, GINS3, GINS4, GIPC1, GIPC2, GIPC3, GIPR, GIT1, GIT2, GJA1, GJA10, GJA3, GJA8, GJB1, GJB2, GJB3, GJB4, GJB5, GJB6, GJB7, GJC1, GJC2, GJC3, GJD2,
GJD3, GJD4, GK, GK2, GK3, GK5, GKAP1, GKN1, GLA, GLB1, GLB1L, GLB1L2, GLB1L3, GLCCI1, GLCE, GLDC, GLE1, GLG1, GLI1, GLI2, GLI3, GLI4, GLIPR1, GLIPR1L1, GLIPR1L2,
GLIPR2, GLIS1, GLIS2, GLIS3, GLMN, GLMP, GLO1, GLOD4, GLOD5, GLP1R, GLP2R, GLRA1, GLRA3, GLRB, GLRX, GLRX2, GLRX3, GLRX5, GLS, GLS2, GLT8D1, GLT8D2, GLTP, GLTPD2, GLUD1,
GLUD2, GLUL, GLYAT, GLYATL1, GLYATL2, GLYATL3, GLYCTK, GLYR1, GM2A, GMCL1, GMDS, GMEB1, GMEB2, GMFB, GMFG, GMIP, GML, GMNC, GMNN, GMPPA, GMPPB, GMPR, GMPR2, GMPS, GNA11,
GNA12, GNA13, GNA14, GNA15, GNAI1, GNAI2, GNAI3, GNAL, GNAO1, GNAQ, GNAS, GNAT1, GNAT2, GNAT3, GNAZ, GNB1, GNB1L, GNB2, GNB3, GNB4, GNB5, GNE, GNG10, GNG11, GNG12,
GNG2, GNG3, GNG4, GNG5, GNG7, GNG8, GNGT1, GNGT2, GNL1, GNL2, GNL3, GNL3L, GNLY, GNMT, GNPAT, GNPDA1, GNPDA2, GNPNAT1, GNPTAB, GNPTG, GNRH1, GNRH2, GNRHR, GNS, GOLGA1,
GOLGA2, GOLGA3, GOLGA4, GOLGA5, GOLGA6A, GOLGA7, GOLGA7B, GOLGA8A, GOLGA8B, GOLGB1, GOLIM4, GOLM1, GOLM2, GOLPH3, GOLPH3L, GOLT1A, GOLT1B, GON4L, GON7, GOPC, GORAB, GORASP1, GORASP2, GOSR1, GOSR2,
GOT1, GOT1L1, GOT2, GP1BA, GP1BB, GP2, GP5, GP6, GP9, GPA33, GPAA1, GPALPP1, GPAM, GPANK1, GPAT2, GPAT3, GPAT4, GPATCH1, GPATCH11, GPATCH2, GPATCH2L, GPATCH3, GPATCH4, GPATCH8, GPBAR1,
GPBP1, GPBP1L1, GPC1, GPC2, GPC4, GPC5, GPC6, GPCPD1, GPD1, GPD1L, GPD2, GPER1, GPHN, GPHRA, GPHRB, GPI, GPIHBP1, GPKOW, GPLD1, GPM6A, GPM6B, GPN1, GPN2, GPN3, GPNMB,
GPR101, GPR107, GPR108, GPR12, GPR132, GPR135, GPR137, GPR137B, GPR137C, GPR141, GPR143, GPR146, GPR148, GPR149, GPR15, GPR150, GPR155, GPR156, GPR157, GPR158, GPR15LG, GPR160, GPR161, GPR162, GPR17,
GPR171, GPR173, GPR174, GPR176, GPR179, GPR18, GPR180, GPR183, GPR19, GPR21, GPR22, GPR27, GPR3, GPR34, GPR35, GPR37, GPR37L1, GPR39, GPR4, GPR42, GPR50, GPR55, GPR6, GPR61, GPR63,
GPR65, GPR68, GPR75, GPR78, GPR82, GPR83, GPR84, GPR85, GPR87, GPR88, GPRASP1, GPRASP3, GPRC5A, GPRC5B, GPRC5C, GPRIN1, GPRIN2, GPRIN3, GPS1, GPS2, GPSM1, GPSM2, GPSM3, GPT, GPT2,
GPX1, GPX2, GPX3, GPX4, GPX5, GPX6, GPX7, GPX8, GRAMD1A, GRAMD1B, GRAMD1C, GRAMD2A, GRAMD2B, GRAMD4, GRAP2, GRB10, GRB14, GRB2, GRB7, GREB1, GREB1L, GREM2, GRHL1, GRHL2, GRHL3,
GRHPR, GRIA1, GRIA2, GRIA3, GRIA4, GRID1, GRID2, GRID2IP, GRIFIN, GRIK1, GRIK2, GRIK3, GRIK4, GRIK5, GRIN1, GRIN2A, GRIN2B, GRIN2C, GRIN2D, GRIN3A, GRIN3B, GRINA, GRIP1, GRIP2, GRIPAP1,
GRK1, GRK2, GRK3, GRK4, GRK5, GRK6, GRK7, GRM1, GRM2, GRM3, GRM4, GRM5, GRM7, GRM8, GRN, GRP, GRPEL1, GRPEL2, GRPR, GRSF1, GRWD1, GRXCR1, GRXCR2, GSAP, GSC,
GSDMA, GSDMB, GSDMC, GSDMD, GSDME, GSE1, GSG1, GSG1L, GSK3A, GSK3B, GSKIP, GSN, GSPT1, GSPT2, GSR, GSS, GSTA2, GSTA3, GSTA4, GSTCD, GSTK1, GSTM2, GSTM3, GSTM4, GSTM5,
GSTO1, GSTO2, GSTP1, GSTT1, GSTZ1, GSX1, GSX2, GTF2A1, GTF2A1L, GTF2A2, GTF2B, GTF2E1, GTF2E2, GTF2F1, GTF2F2, GTF2H1, GTF2H2C, GTF2H3, GTF2H4, GTF2H5, GTF2I, GTF2IRD1, GTF2IRD2B, GTF3A, GTF3C1,
GTF3C2, GTF3C3, GTF3C4, GTF3C5, GTF3C6, GTPBP1, GTPBP10, GTPBP2, GTPBP3, GTPBP4, GTPBP6, GTPBP8, GTSE1, GTSF1, GTSF1L, GUCA1A, GUCA1B, GUCA2A, GUCA2B, GUCD1, GUCY1A1, GUCY1A2, GUCY1B1, GUCY2C, GUCY2D,
GUF1, GUK1, GULP1, GUSB, GVQW1, GVQW3, GXYLT1, GXYLT2, GYG1, GYG2, GYPA, GYPB, GYPC, GYPE, GYS1, GYS2, GZF1, GZMA, GZMB, GZMK, GZMM, H1-0, H1-1, H1-10, H1-2,
H1-3, H1-4, H1-5, H1-6, H1-8, H2AC1, H2AC11, H2AC12, H2AC14, H2AC18, H2AC20, H2AC21, H2AC25, H2AC4, H2AC6, H2AC7, H2AJ, H2AP, H2AX, H2AZ1, H2AZ2, H2BC11, H2BC12, H2BC13, H2BC14,
H2BC15, H2BC17, H2BC18, H2BC21, H2BC26, H2BC3, H2BC4, H2BC5, H2BC9, H3-3A, H3-4, H3C1, H3C15, H4C1, H6PD, HAAO, HABP2, HABP4, HACD1, HACD2, HACD3, HACD4, HACE1, HACL1, HACL2,
HADH, HADHA, HADHB, HAGH, HAGHL, HAL, HAMP, HAND1, HAND2, HAO1, HAO2, HAP1, HAPLN1, HAPLN2, HAPLN3, HAPLN4, HAPSTR1, HARBI1, HARS1, HARS2, HAS2, HAS3, HASPIN, HAT1, HAUS1,
HAUS2, HAUS3, HAUS4, HAUS5, HAUS6, HAUS7, HAUS8, HAVCR1, HAVCR2, HAX1, HBA1, HBB, HBD, HBE1, HBEGF, HBG1, HBG2, HBM, HBP1, HBQ1, HBS1L, HBZ, HCAR1, HCCS, HCFC1,
HCFC1R1, HCFC2, HCK, HCLS1, HCN1, HCN2, HCN3, HCRT, HCRTR1, HCRTR2, HCST, HDAC1, HDAC10, HDAC11, HDAC2, HDAC3, HDAC4, HDAC5, HDAC6, HDAC7, HDAC8, HDAC9, HDC, HDDC2, HDDC3,
HDGF, HDGFL1, HDGFL2, HDGFL3, HDHD2, HDHD3, HDHD5, HDIP1, HDLBP, HDX, HEATR1, HEATR3, HEATR4, HEATR5A, HEATR5B, HEATR6, HEBP1, HEBP2, HECA, HECTD1, HECTD2, HECTD3, HECTD4, HECW1, HECW2,
HEG1, HELB, HELLS, HELQ, HELT, HELZ, HELZ2, HEMGN, HEMK1, HEMK2, HENMT1, HEPACAM, HEPACAM2, HEPH, HEPHL1, HEPN1, HERC1, HERC3, HERC4, HERC5, HERC6, HERPUD1, HERPUD2, HES1, HES2,
HES4, HES5, HES6, HES7, HESX1, HEXA, HEXB, HEXD, HEXIM1, HEXIM2, HEY1, HEY2, HEYL, HFE, HFM1, HGD, HGF, HGFAC, HGH1, HGS, HGSNAT, HHAT, HHATL, HHEX, HHIP,
HHIPL1, HHIPL2, HHLA1, HHLA2, HIBADH, HIBCH, HIC1, HIC2, HID1, HIF1A, HIF1AN, HIF3A, HIGD1A, HIGD1B, HIGD2A, HIGD2B, HIKESHI, HILPDA, HINFP, HINT1, HINT2, HINT3, HIP1, HIP1R, HIPK1,
HIPK2, HIPK3, HIPK4, HIRA, HIRIP3, HIVEP1, HIVEP2, HIVEP3, HJURP, HJV, HK1, HK2, HK3, HKDC1, HLA-A, HLA-B, HLA-C, HLA-DMA, HLA-DMB, HLA-DOA, HLA-DOB, HLA-DPA1, HLA-DPB1, HLA-DQB2, HLA-E,
HLA-F, HLA-G, HLCS, HLF, HLTF, HLX, HM13, HMBOX1, HMBS, HMCES, HMCN1, HMCN2, HMG20A, HMG20B, HMGA1, HMGA2, HMGB1, HMGB2, HMGB3, HMGB4, HMGCL, HMGCLL1, HMGCR, HMGCS1, HMGCS2,
HMGN1, HMGN2, HMGN3, HMGN4, HMGN5, HMGXB3, HMGXB4, HMHB1, HMMR, HMOX1, HMOX2, HMSD, HMX3, HNF1A, HNF1B, HNF4A, HNF4G, HNMT, HNRNPA0, HNRNPA1, HNRNPA1L2, HNRNPA2B1, HNRNPA3, HNRNPAB, HNRNPC,
HNRNPD, HNRNPDL, HNRNPF, HNRNPH1, HNRNPH2, HNRNPH3, HNRNPK, HNRNPL, HNRNPLL, HNRNPM, HNRNPR, HNRNPU, HNRNPUL1, HNRNPUL2, HNRNPUL2-BSCL2, HOATZ, HOGA1, HOMER1, HOMER2, HOMER3, HOMEZ, HOOK1, HOOK2, HOOK3, HOPX,
HORMAD1, HORMAD2, HOXA1, HOXA10, HOXA11, HOXA13, HOXA3, HOXA4, HOXA5, HOXA6, HOXA7, HOXA9, HOXB1, HOXB13, HOXB2, HOXB3, HOXB4, HOXB5, HOXB6, HOXB7, HOXB8, HOXB9, HOXC10, HOXC12, HOXC13,
HOXC4, HOXC5, HOXC6, HOXC8, HOXC9, HOXD1, HOXD10, HOXD11, HOXD12, HOXD3, HOXD8, HP, HP1BP3, HPCA, HPCAL1, HPCAL4, HPD, HPDL, HPF1, HPGD, HPGDS, HPN, HPR, HPRT1, HPS1,
HPS3, HPS4, HPS5, HPS6, HPSE, HPSE2, HPX, HR, HRAS, HRC, HRCT1, HRH1, HRH2, HRH3, HRH4, HRK, HRNR, HROB, HS1BP3, HS2ST1, HS3ST1, HS3ST2, HS3ST3A1, HS3ST3B1, HS3ST4,
HS3ST5, HS3ST6, HS6ST1, HS6ST2, HS6ST3, HSBP1, HSBP1L1, HSCB, HSD11B1, HSD11B1L, HSD11B2, HSD17B10, HSD17B11, HSD17B12, HSD17B14, HSD17B2, HSD17B4, HSD17B6, HSD17B7, HSD17B8, HSD3B1, HSD3B7, HSDL1, HSDL2, HSF1,
HSF2, HSF2BP, HSF4, HSF5, HSH2D, HSP90AA1, HSP90AB1, HSP90B1, HSPA12A, HSPA13, HSPA14, HSPA1A, HSPA1B, HSPA1L, HSPA2, HSPA4, HSPA4L, HSPA5, HSPA6, HSPA8, HSPA9, HSPB1, HSPB2, HSPB2-C11orf52, HSPB3,
HSPB6, HSPB7, HSPB8, HSPB9, HSPBAP1, HSPBP1, HSPD1, HSPE1, HSPE1-MOB4, HSPG2, HSPH1, HTATIP2, HTATSF1, HTD2, HTN1, HTR1A, HTR1B, HTR1D, HTR1E, HTR1F, HTR2A, HTR2B, HTR2C, HTR3C, HTR3E,
HTR4, HTR5A, HTR6, HTR7, HTRA1, HTRA2, HTRA3, HTRA4, HTT, HUNK, HUS1, HUS1B, HUWE1, HVCN1, HYAL2, HYAL3, HYAL4, HYCC1, HYCC2, HYDIN, HYI, HYKK, HYLS1, HYOU1, HYPK,
IAH1, IARS1, IARS2, IBA57, IBTK, ICA1, ICA1L, ICAM1, ICAM2, ICAM3, ICAM4, ICAM5, ICE1, ICE2, ICMT, ICOS, ICOSLG, ID1, ID2, ID3, ID4, IDE, IDH1, IDH2, IDH3A,
IDH3B, IDH3G, IDI1, IDI2, IDNK, IDO1, IDO2, IDS, IDUA, IER2, IER3, IER3IP1, IER5, IER5L, IFFO1, IFFO2, IFI16, IFI27, IFI27L1, IFI27L2, IFI30, IFI35, IFI44, IFI44L, IFI6,
IFIH1, IFIT1, IFIT1B, IFIT2, IFIT3, IFIT5, IFITM1, IFITM10, IFITM2, IFITM3, IFITM5, IFNA1, IFNA2, IFNAR1, IFNAR2, IFNB1, IFNE, IFNGR1, IFNGR2, IFNK, IFNL1, IFNL2, IFNL3, IFNL4, IFNLR1,
IFRD1, IFRD2, IFT122, IFT140, IFT172, IFT20, IFT22, IFT25, IFT27, IFT38, IFT43, IFT46, IFT52, IFT54, IFT56, IFT57, IFT70A, IFT70B, IFT74, IFT80, IFT81, IFT88, IFTAP, IGBP1, IGDCC3,
IGDCC4, IGF1, IGF1R, IGF2, IGF2BP1, IGF2BP2, IGF2BP3, IGF2R, IGFALS, IGFBP1, IGFBP2, IGFBP3, IGFBP4, IGFBP5, IGFBP6, IGFBP7, IGFBPL1, IGFL2, IGFL4, IGFLR1, IGHA2, IGHD3-10, IGHD3-9, IGHE, IGHJ1,
IGHJ2, IGHJ3, IGHMBP2, IGHV1-18, IGHV1-2, IGHV1-24, IGHV1-3, IGHV1-46, IGHV3-11, IGHV3-49, IGHV3-64, IGHV3-7, IGHV3-72, IGHV4-4, IGHV6-1, IGHV7-81, IGKC, IGKV1-12, IGKV1-6, IGKV1D-43, IGKV1OR2-108, IGKV2-30, IGKV2D-30, IGKV2D-40, IGKV6D-41,
IGLC3, IGLC7, IGLJ2, IGLJ3, IGLL1, IGLV1-36, IGLV1-40, IGLV1-47, IGLV1-51, IGLV10-54, IGLV11-55, IGLV2-23, IGLV2-33, IGLV2-8, IGLV3-12, IGLV3-19, IGLV3-21, IGLV3-22, IGLV3-32, IGLV3-9, IGLV4-69, IGLV5-37, IGLV6-57, IGLV7-46, IGLV9-49,
IGSF1, IGSF10, IGSF11, IGSF21, IGSF22, IGSF23, IGSF3, IGSF5, IGSF8, IGSF9, IGSF9B, IHH, IK, IKBIP, IKBKB, IKBKE, IKBKG, IKZF1, IKZF2, IKZF3, IKZF4, IKZF5, IL10, IL10RA, IL10RB,
IL11, IL11RA, IL12A, IL12B, IL12RB1, IL12RB2, IL13, IL13RA1, IL15, IL15RA, IL16, IL17A, IL17D, IL17RA, IL17RB, IL17RC, IL17RD, IL17RE, IL18, IL18BP, IL18R1, IL18RAP, IL19, IL1A, IL1B,
IL1R1, IL1R2, IL1RAP, IL1RAPL1, IL1RAPL2, IL1RN, IL2, IL20, IL20RA, IL20RB, IL21, IL21R, IL22, IL22RA1, IL22RA2, IL23A, IL23R, IL24, IL26, IL27RA, IL2RA, IL2RB, IL2RG, IL3, IL31RA,
IL33, IL33R, IL34, IL36A, IL36B, IL36G, IL36R, IL36RN, IL37, IL38, IL3RA, IL4, IL40, IL4I1, IL4R, IL5, IL5RA, IL6, IL6R, IL6ST, IL7, IL7R, IL9, IL9R, ILDR1,
ILDR2, ILF2, ILF3, ILK, ILKAP, ILRUN, IMMP1L, IMMP2L, IMMT, IMP3, IMP4, IMPA1, IMPA2, IMPACT, IMPDH1, IMPDH2, IMPG1, IMPG2, INA, INAFM1, INAFM2, INAVA, INCA1, INCENP, INF2,
ING1, ING2, ING3, ING4, ING5, INHA, INHBA, INHBB, INHBE, INIP, INKA1, INKA2, INMT, INMT-MINDY4, INO80, INO80B, INO80B-WBP1, INO80C, INO80D, INO80E, INPP1, INPP4A, INPP4B, INPP5A, INPP5B,
INPP5D, INPP5E, INPP5F, INPP5K, INPPL1, INSC, INSIG1, INSIG2, INSL3, INSL4, INSL5, INSL6, INSM1, INSM2, INSR, INSRR, INSYN1, INSYN2A, INSYN2B, INTS1, INTS10, INTS11, INTS12, INTS13, INTS14,
INTS15, INTS2, INTS3, INTS4, INTS5, INTS6, INTS6L, INTS7, INTS8, INTS9, INTU, INVS, IP6K1, IP6K2, IP6K3, IPCEF1, IPMK, IPO11, IPO13, IPO4, IPO5, IPO7, IPO8, IPO9, IPPK
